# Synthesis of very long-chain fatty acyl-CoAs

Organism: Rattus norvegicus
Source: Reactome, Enrichment Map gene sets
Note: members projected from human orthologs

Genes (21):
Tecrl, Acsl6, Elovl2, Hacd3, Elovl7, Elovl3, Acsl5, Hacd4, Hacd1, Acsl3, Hsd17b3, Acsl4, Acsbg2, Tecr, Elovl6, Acsl1, Acsf3, Elovl5, Elovl1, Hsd17b12, Acsbg1

Identifier: 10185069
